microRNA set: ARHGEF25
Species: Homo sapiens
Database: miEAA, miRTarBase mature

microRNAs (3):
hsa-miR-92a-3p, hsa-miR-328-3p, hsa-miR-3189-3p
